Pyramidal cell, Brain
Homo sapiens, CellMarker 2.0

Cell Ontology: CL:0000598
Papers: A core transcriptional signature of human microglia: Derivation and utility in describing region-dependent alterations associated with Alzheimer's disease. Glia 2019 (PMID 30758077)
Tissue: Brain
Condition: normal

Marker genes (1):
- PCP2 (Purkinje cell protein 2): review (PMID 30758077)
